Organism: Homo sapiens
Source: ChEA3 tissue library, cervix
Content: genes co-expressed with the factor in samples of this tissue

Co-expressed genes (300):
BP-21201H5.1, CBX1, G3BP2, LVRN, MRAP2, KAT14, PEX7, MAPKAP1, FBXO30, SPTSSA, VEZF1, MYCBP, UNC5D, ADAMTS6, HOXD8, CNOT9, PSMG1, COPG2, TSLIG3A, SBDS, UBE2K, CDV3, MEX3C, UBE2E1, PRXL2B,
SLAIN2, RP11-62J1.3, LLNLR-285B5.1, GNPAT, UBQLN1, MARCHF5, C4orf46, TRPC1, TAF7L, CUL3, MTPN, TARDBP, SMAD4, ZNF664, CH17-296N19.1, TRIM32, ZNF146, TMEM237, TMTC2, ZC4H2, ACTR2, SET, ARHGEF33, BBS9, HDHD2,
STARD7, NECTIN3, FECH, RP11-266L9.6, SYCP2L, TAF5L, CDC123, PCDHAC2, RAD23B, PYURF, ALKBH8, YWHAG, UBE2R2, KIF2A, ADAMTS3, CCNY, ZNF134, DBNDD2, HOXB9, SUPT16H, WDR82, RBM27, RP11-603J24.9, PPAT, RTN4IP1,
AKIRIN1, ZNF184, CTB-85P21.1, VN1R83P, B4GALNT1, TIGD4, ZBTB6, PARP2, DESI2, RP5-874C20.7, NUCKS1, TOMM20, GORASP2, CMPK1, ASF1A, SPDL1, BLMH, PHC1P1, ZFP91, NARS1, AIDA, TMEM14A, CUL2, UBE2G1, KDELR2,
PGBD1, CIB2, SPIN1, ZWILCH, HNRNPA3, LTV1, CSDE1, HDAC1, POLR3F, ZNF112, BORA, POPDC3, TPGS2, SCRN1, C8orf88, DUSP14, ASNSD1, PSMD5, PAFAH1B1, TRAPPC3, RAP2A, WDR53, ISOC1, RFXAP, PPP3R1,
KIF5B, POLR2B, PLAA, NUDT16L2P, XRCC5, ABITRAM, DIMT1, RWDD4, TNFRSF19, BIVM, LGALSL, FASTKD2, SLC35B4, KPNA3, GNB1, PITHD1, CSRP2, PPP1R8, FKTN, BAZ1B, LYPD6B, PSMD12, H2AZ2, NEIL3, ARL6,
TP53RK, SLC35F3, FARSB, SLBP, DRC11, MGME1, S100A3, ENOPH1, SEPTIN2, CRK, DAMA-236L13.20, RP11-111F5.2, PSMD1, KIF13A, SLC30A9, ZNF132, SMARCA5, METAP1, NANP, PPP1CC, RP11-797H7.1, ASAH2, TSEN15, USP14, PEX11B,
GNAI1, HNRNPUL2, CDC7, NUCLEOLIN, ASAH2B, PEG10, FAM168B, MTMR2, USP48, SEPHS1, RP11-543E8.2, GNG12, CAB39P1, RDM1, ETF1, PDE1C, DSTN, USPL1, ZFP69B, ZNF443, GSTM3P1, SCRN3, CSE1L, ATPAF1, CCNA2,
HDAC2, DCAF12, MYO16, YWHAQ, RBMS1, COPS8, SLAIN1, VKORC1L1, REPS1, NHSL1, PAPOLA, TTLL11, CDX2, CEP170P1, NCBP2, COA7, C18orf54, RPIA, RAB28, RP11-111K18.1, RCBTB1, AMMECR1LP1, HNRNPA1L2, GALNT10, RBBP8,
SEPTIN11, PLPBP, SRI, ZFYVE9, RAB4A, STAC, POLR3G, SH3RF1, STMN1, PLS1, TMX2P1, GPR19, SAE1, SUGCT, ZBTB24, SLC25A15, C22orf23, RACGAP1, ERLIN1, NUS1, ELOVL4, KATNAL1, PREP, PFN2, AGL,
CDR2, TMEM184C, CTSE, PRELID3B, ARCN1, ACTL6A, RPRD1A, HMGN1, ADH5, PPTC7, RAB10, MFN2, CDC16, DZIP1, IGSF10, VAPB, KYAT3, DDX1, RP11-726G23.12, PIP5K1A, RP11-309L24.6, HMGB3, RAB14, YME1L1, TBCE,
PJA1, SSX2IP, ZMYND11, LYPD6, RAP1GDS1, SPINK13, ARV1, HS6ST3, NCKAP1, UGT8, ZNF30, AADAT, RBM17, RP1-95L4.4, ABCC6P2, RBFOX2, URI1, GPD2, GID8, CTD-2138O14.1, PCNP, CKAP2, ZNF488, NEFH, AL022067.1

Transcription factor: ZFP69 (ZFP69 zinc finger protein)
